# chloroplast atp synthase complex

Organism: Homo sapiens
Source: Harmonizome dataset COMPARTMENTS Text-mining Protein Localization Evidence Scores
Set type: cellular component
Association: protein-cellular component associations from automated text-mining of biomedical literature
Measurement: association by text-mining

The protein complex that catalyzes the phosphorylation of ADP to ATP in chloroplasts. (Gene Ontology, GO_0009544)

Genes (31):
- ATP5F1E (ATP synthase F1 subunit epsilon)
- ATP5PO (ATP synthase peripheral stalk subunit OSCP)
- DNAH8 (dynein axonemal heavy chain 8)
- SKIC2 (SKI2 subunit of superkiller complex)
- DRAP1 (DR1 associated protein 1)
- TXN (thioredoxin)
- PDCL3 (phosducin like 3)
- FBLIM1 (filamin binding LIM protein 1)
- GPR152 (G protein-coupled receptor 152)
- RPS18P12 (ribosomal protein S18 pseudogene 12)
- SPX (spexin hormone)
- RPS18 (ribosomal protein S18)
- ZNF79 (zinc finger protein 79)
- ADH1A (alcohol dehydrogenase 1A (class I), alpha polypeptide)
- ATP5IF1 (ATP synthase inhibitory factor subunit 1)
- NFYB (nuclear transcription factor Y subunit beta)
- FBP1 (fructose-bisphosphatase 1)
- MDH1 (malate dehydrogenase 1)
- NFYA (nuclear transcription factor Y subunit alpha)
- MSH2 (mutS homolog 2)
- SLC27A1 (solute carrier family 27 member 1)
- RPS2 (ribosomal protein S2)
- ATP11A (ATPase phospholipid transporting 11A)
- MGAM (maltase-glucoamylase)
- CLPP (caseinolytic mitochondrial matrix peptidase proteolytic subunit)
- CYP26A1 (cytochrome P450 family 26 subfamily A member 1)
- UQCRFS1 (ubiquinol-cytochrome c reductase, Rieske iron-sulfur polypeptide 1)
- MDH2 (malate dehydrogenase 2)
- CSNK2A1 (casein kinase 2 alpha 1)
- IDH1 (isocitrate dehydrogenase (NADP(+)) 1)
- DECR1 (2,4-dienoyl-CoA reductase 1)
